# BMS-202

Organism: Homo sapiens
Source: Probes & Drugs

Targets (4):
- CD274 (CD274 molecule): biochemical pActivity 7.75; cellular pActivity 6.91
- CNR1 (cannabinoid receptor 1): agonist; biochemical pActivity 6.99
- CNR2 (cannabinoid receptor 2): agonist; biochemical pActivity 6.88
- PDCD1 (programmed cell death 1): biochemical pActivity 7.66; cellular pActivity 6.64
